functional diarrhea
Mus musculus, Alliance of Genome Resources disease annotations

Identifier: DOID:11371
Synonyms: functional diarrhoea
Parent terms: is a diarrhea; is a colonic disease
Evidence codes: IEA electronic annotation

Associated genes (1):
- Fos (Fos proto-oncogene, AP-1 transcription factor subunit): marker via orthology, IEA based on Fos (Rno)
